# GO0007569 cell aging

Organism: Homo sapiens
Source: miEAA, miRWalk GO mature

microRNAs (139):
hsa-let-7a-5p, hsa-let-7b-5p, hsa-let-7c-5p, hsa-miR-1-3p, hsa-miR-101-3p, hsa-miR-103a-3p, hsa-miR-106b-5p, hsa-miR-10b-5p, hsa-miR-122-5p, hsa-miR-1224-5p, hsa-miR-1226-3p, hsa-miR-124-3p, hsa-miR-1245a, hsa-miR-1256, hsa-miR-125a-3p, hsa-miR-125a-5p, hsa-miR-125b-5p, hsa-miR-128-3p, hsa-miR-1285-3p, hsa-miR-1303, hsa-miR-130a-3p, hsa-miR-132-3p, hsa-miR-133b, hsa-miR-135b-5p, hsa-miR-136-5p,
hsa-miR-138-5p, hsa-miR-143-3p, hsa-miR-145-5p, hsa-miR-146a-5p, hsa-miR-148a-3p, hsa-miR-148b-3p, hsa-miR-149-5p, hsa-miR-150-5p, hsa-miR-153-3p, hsa-miR-155-5p, hsa-miR-15a-5p, hsa-miR-15b-5p, hsa-miR-16-5p, hsa-miR-17-3p, hsa-miR-17-5p, hsa-miR-181a-5p, hsa-miR-181b-5p, hsa-miR-181c-5p, hsa-miR-181d-5p, hsa-miR-182-5p, hsa-miR-183-5p, hsa-miR-186-5p, hsa-miR-18a-3p, hsa-miR-1914-5p, hsa-miR-192-5p,
hsa-miR-193b-3p, hsa-miR-195-5p, hsa-miR-196a-5p, hsa-miR-196b-5p, hsa-miR-197-3p, hsa-miR-199a-3p, hsa-miR-199a-5p, hsa-miR-200a-3p, hsa-miR-200b-3p, hsa-miR-200c-3p, hsa-miR-203a-3p, hsa-miR-204-5p, hsa-miR-206, hsa-miR-20a-5p, hsa-miR-21-5p, hsa-miR-210-3p, hsa-miR-214-3p, hsa-miR-215-5p, hsa-miR-216a-5p, hsa-miR-217-5p, hsa-miR-22-3p, hsa-miR-221-3p, hsa-miR-222-3p, hsa-miR-23b-3p, hsa-miR-24-2-5p,
hsa-miR-24-3p, hsa-miR-25-3p, hsa-miR-26b-5p, hsa-miR-27a-3p, hsa-miR-296-3p, hsa-miR-296-5p, hsa-miR-29a-3p, hsa-miR-29b-3p, hsa-miR-29c-3p, hsa-miR-302b-3p, hsa-miR-30a-5p, hsa-miR-30d-5p, hsa-miR-31-5p, hsa-miR-32-5p, hsa-miR-320a-3p, hsa-miR-324-5p, hsa-miR-328-3p, hsa-miR-331-3p, hsa-miR-335-5p, hsa-miR-340-5p, hsa-miR-34a-5p, hsa-miR-34b-3p, hsa-miR-34b-5p, hsa-miR-34c-5p, hsa-miR-365a-3p,
hsa-miR-375-3p, hsa-miR-377-3p, hsa-miR-378a-3p, hsa-miR-380-5p, hsa-miR-421, hsa-miR-423-3p, hsa-miR-429, hsa-miR-449a, hsa-miR-449b-5p, hsa-miR-451a, hsa-miR-454-3p, hsa-miR-484, hsa-miR-485-5p, hsa-miR-499a-5p, hsa-miR-504-5p, hsa-miR-505-3p, hsa-miR-542-3p, hsa-miR-550a-3p, hsa-miR-562, hsa-miR-590-3p, hsa-miR-598-3p, hsa-miR-605-5p, hsa-miR-608, hsa-miR-612, hsa-miR-615-3p,
hsa-miR-625-5p, hsa-miR-630, hsa-miR-663a, hsa-miR-7-5p, hsa-miR-744-5p, hsa-miR-877-3p, hsa-miR-9-5p, hsa-miR-92a-3p, hsa-miR-92b-3p, hsa-miR-93-3p, hsa-miR-93-5p, hsa-miR-96-5p, hsa-miR-98-5p, hsa-miR-99a-5p
